Disease: agammaglobulinemia 2, autosomal recessive
Species: Homo sapiens
Database: GenCC gene-disease validity submissions
Identifier: MONDO:0013287

Genes (1):
- IGLL1 (immunoglobulin lambda like polypeptide 1): limited (autosomal recessive, Ambry Genetics); moderate (autosomal recessive, ClinGen) PMID:1591779 PMID:2501791; limited (unknown, Labcorp Genetics (formerly Invitae)) PMID:1591779 PMID:9419212; strong (autosomal recessive, PanelApp Australia) PMID:9419212 PMID:25502423
